Disease: non-syndromic X-linked intellectual disability 21
Species: Mus musculus
Database: Alliance of Genome Resources disease annotations
Description: A non-syndromic X-linked intellectual disability characterized by a spectrum of cognitive neurologic impairments ranging from moderate mental retardation to high-functioning autism that has material basis in hemizygous mutation in the IL1RAPL1 gene on chromosome Xp21.3-p21.2.
Identifier: DOID:0112022
Synonyms: INTELLECTUAL DISABILITY, X-LINKED 21; MRX21; MRX34; XLID21; X-linked intellectual developmental disorder 21; X-linked mental retardation 21
Parent terms: is a non-syndromic X-linked intellectual disability; is a X-linked recessive disease
Evidence codes: IEA electronic annotation

Associated genes (1):
- Il1rapl1 (interleukin 1 receptor accessory protein-like 1): implicated via orthology, IEA based on IL1RAPL1 (Hsa)
